# S-methylmethionine cycle

Organism: Caenorhabditis elegans
Source: Gene Ontology annotations
Aspect: biological process
Evidence codes: IBA biological aspect of ancestor

A cyclic series of interconversions involving S-methyl-L-methionine, S-adenosyl-L-homocysteine, S-adenosyl-L-methionine, L-homocysteine, and L-methionine. Converts the methionine group of adenosylmethionine back to free methionine, and may serve regulate the cellular adenosylmethionine level.

Genes annotated directly (1):
- T13G4.4 (Hcy-binding domain-containing protein): involved in, IBA

Identifier: GO:0033528
Parent terms: is a S-methylmethionine metabolic process
